ependymal cell
Danio rerio, ZFIN single-gene phenotypes, by affected structure or process

A neurectoderm derived cell that lines the neural lumen.

Identifier: ZFA:0009033
Synonyms: ependymocyte
Parent terms: is a anatomical entity; is a ciliated epithelial cell; part of nervous system
Child terms with annotated genes: choroid plexus epithelial cell (10)
Aspect: zebrafish anatomy

Genes whose perturbation gives this phenotype (11):
- kif3b (kinesin family member 3B): (motile cilium inactive) kif3b<jj203/jj203> ZDB-PUB-181114-25; (epithelial cilium movement involved in extracellular fluid movement decreased occurrence) kif3b<jj203/jj203> ZDB-PUB-181114-25
- zmynd10 (zinc finger, MYND-type containing 10): (decreased amount) zmynd10<ouc2012/ouc2012> ZDB-PUB-181114-25; (absent) zmynd10<ouc2011/ouc2011> ZDB-PUB-181114-25; (decreased amount) zmynd10<ouc2011/ouc2011> ZDB-PUB-181114-25; 5 more
- gja1b (gap junction protein alpha 1b): (motile cilium assembly decreased occurrence) AB + MO6-gja1b ZDB-PUB-200422-170; (cilium movement decreased occurrence) hsc5Tg + MO6-gja1b ZDB-PUB-200422-170; (calcium-mediated signaling decreased occurrence) cms5Tg + MO6-gja1b ZDB-PUB-200422-170; 1 more
- kif6 (kinesin family member 6): (cilium decreased amount) kif6<gw326/gw326>; ut1Tg ZDB-PUB-181127-83; (cilium decreased amount) kif6<gw326/gw326> ZDB-PUB-181127-83; (axoneme decreased amount) kif6<gw326/gw326>; ut1Tg ZDB-PUB-181127-83
- fzd7b (frizzled class receptor 7b): (motile cilium assembly decreased occurrence) AB + MO2-fzd7b ZDB-PUB-200422-170
- septin15 (septin 15): (cilium disoriented) WT + MO1-septin15 ZDB-PUB-140410-21; (cilium decreased length) WT + MO1-septin15 ZDB-PUB-140410-21
- ccdc57 (coiled-coil domain containing 57): (establishment of cell polarity disrupted) ccdc57<ouc2034/ouc2034> ZDB-PUB-230303-42; (disorganized) ccdc57<ouc2034/ouc2034> ZDB-PUB-230303-42; (ciliary basal body mislocalised) ccdc57<ouc2034/ouc2034> ZDB-PUB-230303-42; 4 more
- ift54 (intraflagellar transport 54): (motile cilium decreased length) traf3ip1<tp49d/tp49d> ZDB-PUB-180731-1
- ptk7a (protein tyrosine kinase 7a): (motile cilium assembly decreased occurrence) ptk7a<hsc9/hsc9> ZDB-PUB-160611-5
- sox2 (SRY-box transcription factor 2): (cell population proliferation decreased process quality) WT + MO3-sox2 ZDB-PUB-140826-8
- golgb1 (golgin B1): (cilium increased length) golgb1<bsl077/bsl077> ZDB-PUB-170527-6; (cilium increased length) WT + MO2-golgb1 ZDB-PUB-170527-6; (cilium increased length) golgb1<sa11389/sa11389> ZDB-PUB-170527-6; 1 more

Further genes annotated to more specific terms (10):
- sart1 (spliceosome associated factor 1, recruiter of U4/U6.U5 tri-snRNP)
- unm_zf627
- unm_zf628
- unm_zf629
- unm_zf630
- unm_zf631
- unm_zf632
- unm_zf634
- unm_zf635
- unm_zf636
